Organism: Homo sapiens
Source: MSigDB 2026.2.Hs, GO biological process

Members (7):
- PCSK1 (proprotein convertase subtilisin/kexin type 1)
- SLC30A8 (solute carrier family 30 member 8)
- SLC30A5 (solute carrier family 30 member 5)
- YIPF5 (Yip1 domain family member 5)
- P4HB (prolyl 4-hydroxylase subunit beta)
- ERO1B (endoplasmic reticulum oxidoreductase 1 beta)
- PCSK2 (proprotein convertase subtilisin/kexin type 2)

Set: GOBP_INSULIN_PROCESSING
insulin processing
Exact source: GO:0030070
